sulfasalazine
Homo sapiens, DrugCentral

Targets (13):
- CA1 (carbonic anhydrase 1): pKi 5.16; enzyme
- MAPK1 (mitogen-activated protein kinase 1): pIC50 5.198; kinase
- CA2 (carbonic anhydrase 2): pKi 5.06; enzyme
- PTGS2 (prostaglandin-endoperoxide synthase 2): inhibitor; mechanism of action; enzyme
- ALOX5 (arachidonate 5-lipoxygenase): inhibitor; mechanism of action; enzyme
- PTGS1 (prostaglandin-endoperoxide synthase 1): inhibitor; mechanism of action; enzyme
- ACAT1 (acetyl-CoA acetyltransferase 1): enzyme
- SLC10A1 (solute carrier family 10 member 1): pIC50 5.02; transporter
- MMP1 (matrix metallopeptidase 1): pIC50 4.628; enzyme
- TBXAS1 (thromboxane A synthase 1): pIC50 4.707; enzyme
- CASP1 (caspase 1): pIC50 4.54; enzyme
- SLC7A11 (solute carrier family 7 member 11): pIC50 4.52; transporter
- SLC46A1 (solute carrier family 46 member 1): inhibitor; pIC50 4.2; transporter
